PMC9977768-41416 2022 2114 MOESM14 ESM.xlsx-S4-Supplementary Table 4 List Of Genes Associated With AR Signaling Hieronymus Et Al 2006 AR
Homo sapiens, Enrichr library Rummagene transcription factors

Study: PMC9977768
Set type: gene sets mined from supplementary tables of open-access papers
Resource: https://rummagene.com/

Genes (27):
- CENPN (centromere protein N)
- TMPRSS2 (transmembrane serine protease 2)
- MAPRE2 (microtubule associated protein RP/EB family member 2)
- FOLH1B (folate hydrolase 1B (pseudogene))
- PIP4K2B (phosphatidylinositol-5-phosphate 4-kinase type 2 beta)
- PMEPA1 (prostate transmembrane protein, androgen induced 1)
- MPHOSPH9 (M-phase phosphoprotein 9)
- ACSL3 (acyl-CoA synthetase long chain family member 3)
- PTGER4 (prostaglandin E receptor 4)
- FOLH1 (folate hydrolase 1)
- ZBTB10 (zinc finger and BTB domain containing 10)
- KLK1 (kallikrein 1)
- ABCC4 (ATP binding cassette subfamily C member 4 (PEL blood group))
- GLRA2 (glycine receptor alpha 2)
- ADAM7 (ADAM metallopeptidase domain 7)
- TNK1 (tyrosine kinase non receptor 1)
- HERC3 (HECT and RLD domain containing E3 ubiquitin protein ligase 3)
- CD200 (CD200 molecule)
- EAF2 (ELL associated factor 2)
- ELL2 (elongation factor for RNA polymerase II 2)
- GNMT (glycine N-methyltransferase)
- NKX3-1 (NK3 homeobox 1)
- MAF (MAF bZIP transcription factor)
- MAN1A1 (mannosidase alpha class 1A member 1)
- FKBP5 (FKBP prolyl isomerase 5)
- MED28 (mediator complex subunit 28)
- NNMT (nicotinamide N-methyltransferase)
